Organism: Macaca mulatta
Source: Gene Ontology annotations
Aspect: biological process
Evidence codes: IBA biological aspect of ancestor; IEA electronic annotation

Genes annotated directly (7):
- MYOG (myogenin): involved in, IBA; IEA
- LMOD3 (leiomodin 3): involved in, IEA
- ACTN3 (actinin alpha 3): involved in, IEA
- SHOX2 (SHOX homeobox 2): involved in, IEA
- MYF5 (myogenic factor 5): involved in, IBA
- MYF6 (myogenic factor 6): involved in, IBA
- MYOD1 (myogenic differentiation 1): involved in, IBA

GO term: positive regulation of skeletal muscle fiber development
Any process that activates, maintains or increases the rate of skeletal muscle fiber development. Muscle fibers are formed by the maturation of myotubes. They can be classed as slow, intermediate/fast or fast.
Identifier: GO:0048743
Synonyms: positive regulation of skeletal muscle fibre development; positive regulation of skeletal myofiber development; positive regulation of skeletal myofibre development; up regulation of skeletal muscle fiber development; up-regulation of skeletal muscle fiber development; upregulation of skeletal muscle fiber development
Parent terms: is a positive regulation of cell development; is a positive regulation of skeletal muscle tissue development; is a regulation of skeletal muscle fiber development; is a positive regulation of striated muscle cell differentiation
Regulates: positively regulates skeletal muscle fiber development
